Transcription factor: BRD2 (bromodomain containing 2)
Organism: Homo sapiens
Source: TFLink, small- and large-scale evidence (part 3 of 4)

Targets, continued:
MGST2, SENP6, SPIN1, KCNH1, DNPEP, ODF2, TCF4, MAEA, MFF, ABTB2, MYG1, IRX2, PRKCG, TIMM17A, NR1D2, U2AF1, LYL1, NINJ1, POLR2C, AKAP9, ZNF292, CLDN7, VASN, PRSS50, KYNU,
GNB2, ZNF595, DMC1, CRIPAK, USP7, DENND4A, CTNS, CFAP69, EXOC3L1, TRIM54, ILKAP, MMACHC, RNF181, GABPB2, PMM2, GART, NRAS, CDKN1B, MRC2, SLC25A26, ZIC3, C7orf57, ZNF320, CNOT11, COPB2,
PIK3R2, HNRNPD, STRADA, SEH1L, TLCD3B, LIG3, ELAPOR1, DNAH12, ZDHHC12, SEMA4F, DNMT3B, C8orf82, TECPR2, ATIC, TAOK1, MKLN1, PLXNB1, POLN, NTRK2, CRLF3, RFXAP, SLC35G2, PEDS1, SMNDC1, GHITM,
ZNF813, ZNF385A, GTF3C1, SLC1A4, SERF2, GPR63, KDELR1, PRXL2B, SULT1C4, SPSB3, MON2, VDAC1, ABHD17C, TUT1, NUDCD2, TARS2, PLA2G12B, PEX13, ZGRF1, TRIP11, ALOX5AP, CTC1, ZFP69, SYT14, TRIM47,
PRR15, NEU1, ABHD17A, POLR3B, IGLV2-33, RPS15, NPAS2, PIDD1, AHNAK, AMT, CCKBR, NATD1, EIF4A3, DNTTIP2, C2CD4A, MTCP1, VPS13B, RPS26, IGKV6D-41, PUM3, PPFIA3, CCDC85B, ADAMTS10, CUL9, MRE11,
SPOUT1, SMOX, SERPING1, CUL4A, PEX16, PNPLA6, SNPH, MICALL2, ASB9, APEX1, C3orf18, ZBTB1, NTRK3, IFITM3, ZFP41, DYNC2I2, ATR, NME2, NEIL2, HOXD11, ANKAR, MTBP, TMEM52, SEC62, PSPC1,
SYNPO2, BEST3, RBL1, CCAR2, ING5, DEPDC1, CTCF, OPRD1, C3AR1, MYL2, LYPD6B, COMMD4, DHRS12, ZNF747, TPPP, RANGRF, WDR4, SNRPD1, WFDC1, PRKCH, MTFR1, UBE2T, KCTD14, KLHL29, UPF3A,
CACNA1A, WNT10B, RPL19, PLEKHJ1, DCC, ZW10, ZNF875, ZNF691, TLN2, AOX1, GATA6, MRRF, RELB, GGCT, ITSN1, CBX5, ARHGAP33, SLC14A1, RTL10, COL1A2, ZNF786, C1orf232, IWS1, CYP1A1, USP30,
SMYD3, ARHGAP30, ZNF548, ZNF25, C11orf71, CIRBP, GPRIN1, IGLV2-14, ADAM23, RPL30, ARHGEF12, RGS11, HES2, TMBIM4, PLXNB2, CASP8, PCM1, ORAI2, PDP2, IL6R, SLFN5, PCDHGC3, LEO1, EVA1B, BAG2,
SFR1, TOGARAM2, TRADD, KCP, KAT5, ZNF540, ZNF711, HINFP, AGGF1, GALK1, FPR1, PIGP, RNF13, C1S, ZKSCAN8, ATAT1, UBXN2A, CHRM1, TIMM17B, TACC3, CCS, USP43, SLC3A2, PAX7, H2BC26,
ITGB8, HYI, RSRC1, LITAF, HOXA7, TRIM34, FAM149A, ASAH2B, DSG1, SRGAP2C, ERCC6L, RTF2, RSBN1L, SATB2, METTL6, CDX1, ACOT7, SCML2, ABCF3, NPIPB2, STOML2, RSPO3, ZEB1, CHN1, EFNA5,
TENT4A, DENND4B, HSPA12A, TSN, TOX3, THUMPD1, CIBAR2, HEY1, NOG, ATXN2, OSCP1, ARB2A, LLPH, TFPT, FHDC1, HYKK, C2orf69, EPS8L2, ZHX1, UBE2R2, CLASP1, CPNE9, INCENP, IFT56, NUGGC,
VPS35, CRYGC, ERBIN, SMAD9, CSNK2A2, MIB1, YTHDC2, DNAJC5, ZDHHC16, SLC19A2, ZNF718, ANKRD33B, PGGHG, VAMP2, SFT2D1, PNO1, MARCHF9, HGFAC, FPGT, KITLG, CFAP70, RASSF9, PMVK, ATAD2, HMGCLL1,
PDE2A, DAAM1, HASPIN, ARL6IP5, THAP5, TIGIT, NKX2-4, NICOL1, ZNF878, TASP1, SLC2A14, DOCK2, FIBP, UBE2O, ARRB2, LMBRD2, SV2B, CTSC, NUFIP1, PAF1, ACVR1, PDLIM7, AP5M1, MYO1B, PRPF3,
CCDC120, TMEFF1, CEP43, KRABD1, FAM186A, BPHL, PCSK4, PHC3, SNX2, ABI3, ACSL4, ABITRAM, TOM1L2, PLD6, CLTB, MCM6, DUSP12, PLPP2, ZKSCAN1, POLE3, SERTAD4, PANX1, ZBTB8A, XKR9, PI4K2A,
RBM39, LZTS1, GXYLT2, SLC50A1, TP73, TOP3B, SCNM1, KRTAP21-3, WNT2B, MXI1, DYNC2LI1, PPM1B, RMDN1, TTC28, PTBP3, ADH5, MYBPHL, DUT, HOOK1, MAPK8IP3, MORF4L2, TNNI3, NUDT14, CCDC88A, UNC5B,
SLC35A5, RERE, THOC7, ERP29, EME2, MAP4K2, KAZN, INTS8, MXRA7, KCNJ5-AS1, TENM4, TOGARAM1, SSBP4, ZNF880, VSIG8, HPGD, CALHM5, PLD2, CCZ1B, BTBD10, RPS24, MED14, MEAK7, TNPO2, GALR2,
GPR108, FBXO27, PINK1, ZNF75D, EEF1AKMT4-ECE2, ABCC6, PDE10A, PIK3CB, TMEM25, ZBTB2, YBEY, MT-ND1, DNAJC2, C19orf33, MRPL41, HSD17B13, LRRC28, APOA5, RPL23A, INPP5E, ZNF761, PSTK, STX10, ATG13, TCEAL7,
PCMTD1, UBE2D2, FBXL18, PSMB3, SMIM29, CTPS2, RAB34, ESCO1, FRZB, MTIF3, FGF13, PRDM15, MIOS, RBMS1, HLA-DQA1, TPM3, RNF20, SLC36A1, CARHSP1, SLC4A8, GPRC5C, CCDC171, GRIK5, IL12B, TRBV13,
HHLA2, EPHX4, TTBK2, NPL, CXCL2, ATG4C, SHOX2, MT-CYB, CPQ, CLPSL2, ATP5PO, RNF150, TMEM238, ACSF3, NFKBIL1, MRO, TRIM56, ZNF597, FOSB, MPLKIP, MARCHF8, FTSJ3, GTPBP2, DDI2, VCPKMT,
SYT9, SNRK, MT-ND5, SIDT2, MDM4, NPY, BRPF1, SETBP1, BRI3BP, SPATA6, CSNK2B, NBN, CTH, BEX3, COPS9, ICE1, ZNF84, LTO1, SIN3B, MDFI, PVRIG, PPP6C, ZNF418, CUZD1, ETFRF1,
NAA80, RDX, PRELID3B, PERP, CHMP7, HSPE1-MOB4, SDCBP, ELAVL3, CELF5, NUP210, TIMP2, LRP6, BCHE, KCNB2, SPPL2A, HNRNPM, DACH1, NCBP1, AKAP13, CXXC5, BBS10, NSUN7, WNT2, GH2, AKR1B15,
JAZF1, YPEL2, AIRIM, CIB4, GPER1, ABCG1, DCLRE1C, NCS1, PRDX4, NECTIN1, A2ML1, NES, PPP3CB, RUMY1, OSBPL3, SULT6B1, SCPEP1, ZFY, STK16, HIPK2, WDR17, RAP2B, KIAA1328, BLCAP, RFX5,
RP9, DHRS4, C12orf56, ETHE1, EEF1G, PASK, CCT2, TUBGCP4, PKD1L1, GDF15, NDUFV3, BACH2, SLC6A4, TMEM200C, VCAM1, COL24A1, PANK2, ZNF433, FLNC, NSD2, CDC14A, KLHDC9, GLT8D2, FAM89A, TTC14,
MGLL, MYBL2, ALX4, CDS1, COPG2, SNX30, PCDHB2, EMC4, GPAT3, IQCH, DNAI4, HPSE2, SPATS2L, TMOD3, CRISPLD2, PDCD2L, PC, C1GALT1C1L, FAM222B, KCNK6, KRT18, TMC7, ADAM15, LMCD1, VPS13C,
ACOT13, RAPGEF2, MTHFD1, ANGEL2, SF3A2, CYP4X1, THBS3, GLIS3, CABYR, CERKL, SEMA7A, MREG, VAX1, ROR2, ZMIZ2, AP4S1, ADRA2A, LRGUK, DNAJA3, KRTAP4-2, SF1, NFIA, LSM6, NDUFS4, YBX1,
IGFBP3, SSC5D, PSMB7, GDPD1, EEF1A2, CIB1, DCUN1D4, DCUN1D1, OBI1, TTC16, MTM1, TMEM217, CHD9, SPG11, UBE3D, PHF7, H1-2, CHD8, E2F2, BRMS1, EFNB2, EPHB3, ELP5, ATP13A4, ULK2,
BUD31, PER2, SRP9, APAF1, NDUFC2-KCTD14, CDK5RAP2, GANAB, B4GALNT1, CEP290, HES1, SHPK, TMEM50A, BRD9, GJC3, CCNI, GPR158, ARHGAP17, H2BC9, LYST, LNX2, H3-3A, WDR91, TM6SF1, PEAK1, NLN,
PNPT1, RPL41, PPP1R7, SNAPIN, PIP5KL1, SPA17, AR, ELMO2, KDM5C, DGAT2, CRYZ, SLC16A10, FIZ1, YY1AP1, MYO1F, PAK1IP1, PABIR3, SFTPC, VDAC3, ANKRD29, AHNAK2, MC5R, CENPS-CORT, ARL11, SLC25A23,
TOX2, OSBPL2, IER5, OSBP, ZNF304, ZNF596, FUS, SRBD1, ZNF684, ZNF852, LRRC45, MESP2, ADSS1, LYSMD4, ATP11B, PHIP, R3HDM2, PLOD3, LRP8, XBP1, PLAAT4, NPR2, FNDC3B, C21orf91, NOM1,
MTA1, TUBA4B, ZNF500, ANKHD1-EIF4EBP3, APOBEC3B, PXMP4, STING1, CASD1, ERC1, ANTXR1, FKBP4, WHR1, KRR1, H2AC4, FGF5, MYL6B, GLIPR1L2, HYAL1, YES1, XPO6, PTGER4, RAB2B, PTGIS, NDUFAF4, KCTD1,
IFIT5, XRCC2, KCND3, FOXJ2, PRKACB, HOXA1, SYAP1, RGS20, CYP2J2, HOXD3, ERAP1, MAP3K20, IGF2R, CEBPE, COX7B, TMEM179B, ERCC3, SEC14L2, FYB1, MAP3K6, C19orf44, TRIM13, HSBP1, FAM3A, CDNF,
TLE4, SOWAHD, IRAK2, SOHLH2, PUS10, ELOF1, ERV3-1, GRTP1, TEKT1, STRBP, H2AZ2, NAA35, PTGS2, PPTC7, METTL14, TRIM35, MR1, BECN1, SLC7A11, NAAA, SNX7, PTOV1, ABHD6, RFTN1, RRAGD,
SLC15A3, BORCS8, INKA1, ADAMTSL4, FAM120AOS, SACM1L, TMEM256, PPP3CA, CSMD1, NUCLEOLIN, PTGES2, ABCB5, SLC25A13, EXD1, ADCY2, TPST1, FUBP1, DDX49, ZC3H15, VASP, RAP1GAP, HNRNPK, LOC100505841, FBXL3, STK11,
TPPP3, CCN4, BORCS7, PIP4P2, TRIT1, GRHL3, RMDN3, HJURP, FZD4, MACROD2, NCAPG2, ZNF814, NACC1, LIMD2, ZNF341, B3GNT2, DAG1, TPD52, ADGRF2P, FOXL1, RSPH6A, POU3F2, TRIM11, DHCR24, CDH15,
LZTS2, ALAD, CNTD1, MDH2, PIM3, CC2D1A, UBXN7, ARL4C, ANKMY1, DUS4L, TFEB, CUL3, USP22, FAU, PRKD1, BRD10, GRIK3, RHEBL1, NFASC, MTMR9, HIGD1A, PYROXD1, RAB11FIP1, UQCRC1, RCHY1,
SEMA6C, LRRK2, AFG3L2, ZBTB18, CHP1, PPA2, FAR1, TMEM256-PLSCR3, SNIP1, PLD1, FGFR1, SSMEM1, ANAPC5, UROD, UBXN1, NFIX, PLA2G6, GUK1, ABHD16A, DKK2, HOMER3, ZNF510, LHFPL5, ABCE1, NCAPG,
TEX54, ZSCAN10, PTPRE, PLPP4, EIF4E3, FGF18, RAB5A, PCDH19, SMAP1, GOLGA7, DDOST, UBE2I, TENT5B, ZFAND2A, ASPM, ZNF347, DEPDC4, SIRT3, DBF4B, LRRC57, DLX3, CYP2E1, MCF2L, C19orf25, TMOD4,
BUB3, GPR160, CDC23, PSMA1, POLR3GL, BRD8, LYSMD2, C8orf33, TBC1D10C, PDLIM3, SLC16A6, TMEM220, NXPE3, FOXJ3, DCLK1, FA2H, ADAMTS16, RBM22, TMEM158, ZNF398, ATP2C1, SLK, GMFG, ZDHHC15, RGPD8,
SLC43A3, BLMH, CHCHD6, ZNF280B, GLS, PRR14, OSCAR, SHISAL2B, ELL3, PPP1R18, TOMM7, RNF126, PKD1, WRAP73, FNDC3A, MANEA, ATPSCKMT, BMPR2, RAB6B, NCK1, ADM2, RHOF, RASSF2, CES4A, ZNF41,
CYB561, RAB7A, MRPL11, OSBPL11, SLC23A2, RBM27, CCDC59, MRPL49, JAKMIP2, FYN, PIP5K1B, BMP7, ENTPD7, HSD17B8, HLA-A, S100A1, VGF, TXNRD2, BORCS5, TAF11, FN3K, CAMKK1, SRSF10, DAB2, ADCK5,
ATP6V0D2, PADI1, C1orf74, HACL1, ARLN, PLGRKT, TCTN2, MFSD11, HIF3A, DAP3, YME1L1, MMP23B, B4GALNT4, HAND1, WDR27, WLS, GALNT8, ULBP1, BAHD1, APBB1, PTRH1, ADCYAP1, GNL2, PSMD8, ZNF627,
HTR1A, PAXIP1, MDFIC, ABLIM3, HAS2, SCN4B, TRAV6, CCDC88B, RNF144B, POFUT2, JPT1, EXOG, N4BP2, SC5D, ZMYM1, C14orf93, BBX, KPNA6, HOXA2, GMFB, AIMP1, DAP, PMAIP1, SCAMP2, RNPEPL1,
ITPK1, LRRC75B, MRPL27, F2RL2, KLK6, SAMD4A, PTGIR, PDIA4, SKOR2, RPL18, PJVK, MYSM1, PSMC4, VWA1, ACTR1A, NKAP, TAC1, NSUN3, CEACAM1, ZNF471, WNT11, NEMP1, INSR, NRSN2, CFAP52,
NRBF2, ADGRF1, CNGA1, COPS4, PEMT, RABL2A, RBMS3, LMBR1, NLRP3, CD99L2, CNKSR2, ARHGAP26, CPEB1, EIF3K, NHLH2, NGLY1, NAGPA, MAFG, ITPR3, ZNF346, RPL10, STK26, TNFAIP2, KCNMB2, TBCE,
CLIP2, HM13, BBS5, CCDC106, DPH1, FBLN7, BRCC3, MT1M, CDCA7, TTC23L, GNG2, CCNL1, IGLV1-47, BBIP1, CCDC149, WSB2, TMEM182, HSP90AA1, C17orf78, DESI1, PTPRM, UBALD2, MPST, PTS, TRPM8,
CSRNP2, DUSP3, NUPR1, GALNT14, EPO, CENPN, SIAH1, INTS3, TLE6, FAAP100, PDE1B, MOSPD2, SNRPB2, ITGB7, ZNF527, TYK2, EIF4A2, CTSH, COL25A1, VPS29, GPR3, GNAZ, PRR36, GRID2, CSNK1G1,
RPS9, AGPAT4, HACE1, RHOT2, RPS6KA2, ATP5PF, JSRP1, ZNF576, MARCKS, TRMT13, SP1, SIRAL2, SYNM, ACTR3B, CIRSR, ABHD15, CLDND2, UNC80, ACAP1, UCHL3, RNASEK, GTF2H1, CYB5R5, PLK3, FRMD4B,
TIRAP, KLHL8, HNRNPA1L2, NCOR1, NDUFC2, CELSR1, ZFAND4, GNA13, METTL17, NCSTN, CYRIA, CHST6, ALDH1A3, AP5Z1, MRAP2, ELAVL2, ZNF197, DUSP5, DERL3, NUDT9, IL10RB, SUMO2, DOLPP1, AAR2, C8orf88,
SRD5A1, ENTPD4, DLX6, CLVS2, KCNH2, ANKK1, ISG20L2, PARP1, EXO1, CCPG1, HDAC5, SMG8, EDEM1, MNX1, POLR2J2, MIX23, MRPS9, ZNF101, ART5, RNF175, GLRX2, ANXA2R, CLOCK, ZIC2, THAP3,
STYXL1, BTG3, RPL29, PRR25, CFAP61, MCTS1, CMBL, TEX14, VWA5A, TOX, GYPC, TRIM9, ZNF33A, SRR, CPSF7, MTRF1, ERAL1, CREBL2, DHX8, TIGD7, GSK3A, PTPRF, RTF1, ADAP2, KLHL5,
TTLL7, KTI12, TARBP2, SETD3, GLE1, TMEM231, ARRDC4, DIS3L, KIAA1755, PHKG2, MANBA, PTPN3, PTK2B, CFAP90, CACNB2, PPP1R9A, ZMAT5, GRIA4, PAMR1, PPIH, TAPBP, HARS1, FLT3, MARCHF7, PITHD1,
TWIST1, EID2, VAMP4, PPP2CA, SBF1, ZNF496, ZDHHC17, GRK5, ZSCAN2, WSB1, IRS2, ZNF653, ANAPC4, CREB3L1, CCNG2, ARAF, MB, KDM4B, FOXA3, ARL14, HMOX2, PIPOX, PRKD2, MMP8, PPP2R1A,
UTP18, TCHP, ZFP2, PDGFC, CBR4, GLCCI1, EBF1, AGTPBP1, FASTK, CACNG6, MED1, OVOL2, LSM14B, CACYBP, AXIN2, FH, VTI1A, CHTF8, LGI1, TRAF4, ZNF547, COX18, DAZAP1, ALDH1B1, RASL10B,
ZNF335, IPO5, TBC1D9, ZNF586, ITGB1BP1, MYO1A, RBM5, ACAD8, SLC2A4, CPSF1, MCPH1, SLC35F5, NMB, VHL, MPZL2, PTPN21, RBBP5, FGL1, TNFRSF10C, SPCS1, WNT3, LY6G6E, PLCB4, FAM76A, ZBTB32,
GPRIN2, KLHDC2, ZNF738, GYG1, TFAP4, SNAP47, SIK3, ARID4B, RETREG2, PPP1R14C, ACSS3, ZBED11, ANGPTL4, IL13, KPTN, SLC41A1, RIPK1, RBM8A, CGB7, GPX5, LPIN3, DPM1, FLYWCH2, KCNT1, SRGAP1,
CDR2L, PIGA, NDUFA2, TMEM134, H2AC20, HSPH1, EIF4ENIF1, TIMM8A, TMLHE, KAT6A, MTG2, ANKLE2, ZNF358, ANO4, JAG1, ENTREP1, OTUD5, C3orf38, MPC1, CARF, C11orf68, RPL27, STC1, EEF1AKMT2, DCAF8,
DNPH1, SYNGAP1, RABEP2, SAFB2, ZNF132, KRT5, IL1B, TLCD5, FAM234A, ID2, TRBV20OR9-2, LAPTM4A, BRICD5, HERPUD2, KCND2, DHRS9, NUSAP1, CCT6B, SNRPN, ZNF646, FGFR4, C2orf92, UCP2, HTD2, MAP4K5,
CAPN10, MAP3K21, USP31, SLC35B1, UQCC1, DNAJB4, CPNE1, DNAI1, TACO1, NUP88, IL5RA, RSPO2, KRT19, PLAAT3, NAPA, SF3A3, SNAP91, XRN1, MSH3, PAIP1, MAP1LC3B, ALMS1, THSD4, GNPNAT1, MEA1,
SYT3, AXL, ART1, LRRC56, RPS6KA6, ZBTB44, RUNDC1, SNRPD2, NAV1, NPAS1, CDH3, SGPP1, MTLN, TRIM41, SGCE, MRPL14, INAVA, FBXO30, PAX8, MNAT1, ENTREP2, NCKAP1, UGP2, GLIS1, USP53,
CAVIN1, SEC16B, ANKRD1, MKRN3, MAF, SHFL, GPX3, CCDC159, NCAPD3, STOML1, RGP1, ANK2, PIGK, RPS20, EBNA1BP2, TAF1D, ZBTB45, RRN3, USP37, CRACR2B, SELENOI, AKAP19, RNF152, ROBO4, PRPS2,
TXLNB, CALB2, LAMC3, ZBTB8B, TARS1, GPRC5A, CD24, PPP1R42, DNAJB6, CAMKK2, CMKLR2, IL1RAP, RNASEH1, CCDC192, FGGY, TAFA3, SAP18, RAF1, UGDH, GAD2, PNPO, RPL22, UBE2M, FAN1, CHST2,
MEX3D, WDR45B, SNRNP25, MRPL44, TLDC2, RIOK1, BROX, CAPRIN1, PCNX1, LRRC41, CDV3, HEYL, WNK2, MCM10, NIPSNAP3B, C21orf58, FMN2, OGT, RPL35A, ZBTB37, PIAS3, TFAP2C, SPATA18, CCDC24, CRY2,
ARHGEF28, GALR1, THOC6, ZNF841, COL22A1, PRTFDC1, KIAA1191, ZNF625, TRIM37, PROX2, GPR161, GIP, CCNE1, RPRD2, ZMYM5, CDC45, CCNT1, PRPF40B, MICU1, GPT, POLG2, FBXO41, DNAJC13, TPD52L2, DDX39A,
MRPS30, TMEM63B, SLC60A1, UCKL1, QRFPR, ZP3, CARM1, SARDH, AP2A1, UBR2, SIPA1L2, CDC40, PTPN14, TRAJ57, HID1, KDM2A, CDC42EP4, MOAP1, NBPF14, TNFSF15, SETD4, SOCS7, SLC29A4, LHX9, WDR7,
NUP58, RAPGEF1, MRGPRF, MAP1LC3C, MAGED1, NHLRC2, TMEM82, METTL27, CD276, ERCC6L2, BLVRB, CDPF1, TNFSF13, PRKACA, FLT4, TMEM33, COX14, SETD5, PPP1R3E, INSM2, PAK4, DTX3, BAG5, NR0B2, GTF2A1,
NSUN6, GPR176, DGKQ, ANKRD37, MID1IP1, COXFA4, NTAN1, DDR2, PPP2R5A, VDAC2, PRPF39, PPP1R37, SYS1, ADGRL3, FAM53C, UBE4B, RNF130, SPSB2, GDF9, KIAA1958, TSC2, GPAA1, TOR1AIP1, ISCA1, PHF20,
PEX39, FBXL8, IL4I1, TSSK3, TUBG2, BRD1, PRICKLE1, ICAM3, NUDT21, TPGS1, BTN2A2, RENBP, SS18, BCAT1, PTPRN, STX7, HENMT1, CIAPIN1, ERCC6, MPP3, WDR38, RARG, ZC3HAV1L, KIF16B, RBM42,
KXD1, GNGT1, AKAP7, MAN2B1, TRIM7, RAB14, COG2, PGCKA1, FKBP10, SNRPE, NDUFA3, GOLGA4, ATP6V1G1, PRKAB2, TRAFD1, FAM187A, H2AC25, CDYL2, DBNL, RHEB, KATNA1, RCC1L, SP6, EOLA2, SNTA1,
HOXC8, CASC3, KLF7, UBXN11, CCNC, TGFA, FAM81A, PURB, GRIK1, RALGAPA2, CAMK1D, ZNHIT6, ZNF408, DMAC2L, COX11, RFX6, PALM2AKAP2, CPNE5, SRPRB, DUSP22, WDR5, CCL2, TCFL5, PLCXD2, ZSCAN26,
ACIN1, CHMP4B, MSRB2, SQOR, GADD45G, ITGB3, ZFYVE9, TMEFF2, NRM, STAMBPL1, ERICH5, PSCA, ZNF430, DUSP11, KREMEN1, AP1S1, CCDC12, NEK4, KANK2, STOM, NPDC1, MYO5C, KIF3B, TNFSF13B, TRIOBP,
SGO2, TCP11L1, GSTP1, RPL14, GPATCH1, SHROOM4, SPINT2, COL4A3, ZYX, AGTRAP, NCOR2, GDE1, FAM9C, SRSF1, NINJ2, SETD6, FAM199X, KMT2A, SLC12A2, TRIM44, DAB1, EDARADD, CLMN, SNRPA1, SRGAP2,
ITGA5, NARS1, EDIL3, CDT1, SMCR8, MTREX, PIP5K1C, S100A6, CBR1, ACTN2, SCN8A, WDR20, TP53TG5, CRYGD, TOR2A, RIOK3, CEP95, NEU3, DBN1, PDXK, ADD2, GSTM4, SOCS3, GPR137, PIP5K1A,
COL16A1, CXorf58, ACO2, NDUFB4, ZNF275, APOL6, KLF6, PDZD8, ZNF581, FMNL1, F2R, GSK3B, DHX33, IRF6, ARHGDIA, HPSE, STX16, SLCO4A1, PPRC1, CCR10, PHLDA2, NCOA4, CREBZF, HOMEZ, LYRM9,
FBXO5, ATP5F1C, KL, KCNC4, STMN3, PPAT, CAMK2N1, POLR1A, DCAF17, CACTIN, IRF2, NFAT5, LAYN, KRABD4, FN1, ADCY4, NR4A3, PELI1, DGCR2, SPATA1, MVB12B, SLC25A5, CSNK1G3, RAB15, KCNA7,
PPP1R3B, TMEM62, H2BC3, LIN52, FBXW7, ADAMTS15, TIMMDC1, IQSEC2, LAMB1, SLC2A11, PCDHB14, IFT46, ARL3, MTMR7, CD48, HUWE1, EMC3, CHPF, FNDC8, DLL1, TUBB2B, FUOM, CAPN2, OAS2, ZNF772,
NFKBIB, ARHGAP4, HINT3, LDHB, ARHGEF9, AFG1L, MCRIP1, SPNS2, STXBP1, TCEA1, SMG1, FHOD3, SAR1B, C1orf54, RFC3, NMNAT3, CDK1, ADORA1, ABRAXAS2, GSTM1, HYDIN, SLC2A2, ZNF142, PPP4C, SSB,
FAM78A, ANAPC15, CHRNA5, EFCC1, TAF5L, GPC3, PIK3C3, UQCRB, UBFD1, RFWD3, TMEM105, FSBP, SYCE3, NPHS1, SMURF1, COX20, B3GNT5, MANF, SRPX2, EPHX1, ERMP1, ASTN1, TBC1D12, STIMATE, DEDD,
RNF41, SEMA4D, ABCB9, PRC1, SUGP2, RPP25L, GPR27, HELLS, DNAAF4, SPAAR, IL15RA, CRYAB, TRBV10-3, PSMB4, OASL, TBC1D32, SVIL, DCAF5, AGFG1, LIX1, TMEM255B, KIF15, SACK1H, LRATD1, PLEK2,
PIEZO2, RNLS, BTBD9, PDE4C, BEX2, EMG1, MACROD1, RUMY2, EPDR1, SACS, CYP51A1, GRAMD2A, IRAK1, GLIPR1, NEIL1, CYP26A1, SLC25A44, MIEF2, PHF13, MED19, FAM76B, UPP2, WFDC10B, RTN4R, SLC16A3,
JMJD6, GRAMD1C, TMEM129, SYNCRIP, P3H3, UBP1, RHOQ, ZKSCAN4, PDE5A, EHMT2, TRBV7-9, DDX20, NHSL3, RECQL4, WNT1, SMARCD1, HIRA, IRF3, TNFRSF9, GRK2, ACVR1B, GLI3, ANKRD50, MDN1, ERVFRD-1,
DDX59, NRGN, GPR135, BCAP31, TCF21, CA11, ZNF143, CNN2, HIP1, SFI1, PSAP, AMOT, FBXO32, SHD, SIRT4, HELQ, REST, STIP1, PTTG1, HDAC1, ENO3, ARHGAP12, UNC13D, NOVA2, PATJ,
CERCAM, PCGF6, TGM5, DAXX, FBN1, ADAM12, C5orf47, ECE1, NPM3, EMC9, MAN2C1, PLEKHG5, RAB25, KIF5C, MRPS34, MIS12, GNG4, GAS6, MARS1, PLEKHH3, ANKRD33, CACFD1, CNKSR1, SPECC1, HNRNPUL2-BSCL2,
PCDHGB5, HGH1, CHST13, CKS1B, PSAPL1, RADIL, NUP35, SMG5, CLPTM1L, FAM178B, PRKAR1B, DHRS7, MRPL32, CIROZ, CSGALNACT1, HACD1, GABRR1, ZRANB3, DECR1, LRP12, VPS4A, ANKEF1, MECR, TBL1XR1, PIGV,
LANCL3, TCF7L1, ERP27, TRAV40, ANTXRL, MRPL50, TTC24, TRIM69, UGGT1, NAPG, MAPKAPK3, NBDY, OBSCN-AS1, ATP2B4, KASH5, ZMYND11, ZNF550, TRPV3, DPAGT1, ATP9B, RTRAF, KCTD3, BRI3, CDC25C, KLC2,
RRP1B, RNF7, ARPP21, MYLIP, HAT1, LIPT2, COX7C, DPH3, CCDC39, RPL28, ACO1, ZNF821, SMIM10L2A, ZZZ3, MTERF3, CTNND1, BTBD2, SHISA5, MZT2A, MFAP5, DPP3, HOXC5, MCM5, KCTD13, CHMP4A,
CD8A, ASH2L, ABCC2, RIN2, SMPDL3B, RAB23, IL11, RAB17, ZFX, FBXO43, SNX4, KANK4, RPS27L, RFESD, DRC7, FRMD8, EFL1, FAM221B, PJA2, CRAMP1, TTC6, PALD1, EIF3E, GNG11, ECHS1,
SCN3B, KIF11, CENPC, CSMD3, ASTN2, PLEKHG6, CCNB2, OXR1, TSHZ1, VMA22, NF1, ZNF222, C6orf132, DMRT3, ZNF326, PRR11, NNT, APOL2, PDS5A, NRG3, PARP3, SAXO2, ZNF317, CIAO1, ADAM19,
ACTR3C, PLEKHB2, TMEM100, TNIP3, KCTD2, BNIP1, ATP1A3, IRAG1, GGT6, NUP133, MAPRE2, HMG20B, DDHD2, SLC39A6, C1orf35, PSME3, RPS23, TRAPPC2L, FKRP, STAU2, IGSF22, CCNA1, MRPS18B, U2SURP, CCDC121,
ZNF787, RFLNA, UBE2F, STRN3, SNRPB, PPOX, MECP2, PTGER2, MESD, YOD1, PLK1, GTF2A2, TGIF2, MINDY1, GALNS, SLC35D1, DSEL, FAM131A, BTC, ANPEP, SLC13A5, UBE2E3, SLC35E1, LAMA3, CLDN3,
SERP1, TELO2, CELF3, SCAMP3, PARG, PSMA7, N4BP3, SLC25A21, DSC2, GADD45GIP1, SNTB1, EYA1, CHMP1A, PAM16, NGEF, PER1, ACLY, GALM, MRPL4, LRRC59, MYORG, SUPT5H, NANP, PPP2R2A, TRIM21,
FAM20A, BBS2, MND1, KRTAP4-9, LHFPL2, TTC9C, PPP1R35, GOLIM4, BTBD8, MGRN1, LDHA, SLC16A4, TMEM35B, OARD1, RPLP0, TRAPPC11, SPTBN4, FREM1, DIPK1A, PNKD, ZBTB41, RAD9B, NOD2, GCLC, GMPS,
INSYN2B, PDLIM4, GPR162, TRIAP1, LOC402624, H2BC13, GFM1, DTYMK, RNF169, TRIM52, CGN, SWI5, CARMIL1, ZNF416, ZSCAN30, SH3D19, SSR3, NEK2, UVRAG, PIR, TUBG1, HMG20A, FTCDNL1, AIG1, LIN7B,
TMEM200A, TTC12, SLC9A5, ABCB8, OSBPL9, TPCN2, AK4, ZBTB49, SPINK13, SLC9A4, BCLAF1, DDIT3, S1PR5, ZNF579, TIMM10, KRABD5, ZBTB22, HHATL, MSRB3, LYSMD1, VRK3, TSPAN31, VPS13A, CARD19, RFNG,
RAET1E, OPA3, TIMM10B, RPL36A, KY, UBA6, CCDC136, SEMA6A, GPX1, UST, ANP32A, HSD17B7, PPCS, ACBD7, MED15, PDK1, VKORC1, IFT70A, FRY, NUP155, PWWP2B, COL13A1, WWC1, FAF2, OTUB2,
ARL5A, PTMS, PNMT, ORC4, CYP39A1, ADGRL1, NDUFB9, TAP2, METAP2, DHX36, TPR, EIF4B, MORN1, KCNE2, CEP192, COBL, COPB1, MATR3, CKAP4, CPSF3, YTHDF2, FBXO25, EPHA2, RTCB, CBX3,
SUSD6, CRISPLD1, PARK7, PHYHIPL, IL27RA, COPS7B, CYRIB, ASCL5, HNRNPA0, NID1, KCNK15, GATA2, PDCL3, VCF2, SMARCD3, EGR1, TECTA, ZNF860, PEX1, MAPRE1, PLBD1, ZNF789, ADORA2A, NSDHL, TBCCD1,
DLD, PRDX6, RAPGEFL1, CFAP206, LHB, KDM5B, AGPAT1, MICU2, MACO1, CCDC163, ITPR2, TMEM18, DYSF, TCEA2, DOC2A, TRIM68, IFI6, CRLF1, FAABTP, MIDEAS, DRC3, TMED4, EEFSEC, BDH2, TNFAIP1,
TTC19, CCDC183, PIGZ, GULP1, PHTF2, RHBDD3, ATF7, LPIN2, RNF212, UBALD1, RLBP1, NF2, PITX2, ARHGEF18, POGK, TIMP1, GALNT2, FAM107B, RBM43, MXD3, GABRB3, LIPE, SLC30A4, MORN3, MAPK7,
SLC4A9, SVEP1, RABIF, ATP8A2, ADTRP, RGL2, NPTN, GVQW3, TMEM184B, L1TD1, ANKRD18B, ZNF572, TBC1D8B, VPS37C, TTK, TMEM101, SLC16A1, GEMIN5, PSME2, ALDH3B1, GTPBP3, BTBD3, CDC5L, PWWP3A, GALNT1,
ESF1, RSPH4A, TMEM120B, MOCS3, KIAA0586, SUPV3L1, TXN2, SPRY1, STEAP1, ELOVL2, CITED4, DGUOK, PEBP1, FEZ1, CCDC169, SNRNP200, PRPSAP2, DCAF11, CMC4, ARMC3, GSC, SEZ6, RGL1, NR2C2AP, FBXO24,
CDK5R1, ZBTB43, C11orf98, DAAM2, PLEKHH2, AKR1C3, MYLK3, KCNF1, DYNLL2, MIGA2, SCAP, MGMT, TUBB3, RAX, METTL1, MGST3, RBM24, METTL15, OTUD7A, NAT9, PKHD1, NAA15, AGMAT, CEP72, E4F1,
ABCC1, ZNF781, H1-3, EBF2, ARID4A, SLC26A11, MRPL15, CENPBD1P, TMEM138, AMOTL1, C16orf46, PMFBP1, KLHL36, CALCR, HOXD12, SLC7A6OS, DBT, LDAH, EHD4, ATG5, NME4, MYO5B, ATXN7L1, EML2, EIF2B2,
SURF2, KLHL9, LSM2, CTIF, NAA30, MAU2, ENOPH1, FOXO6, ZNF324B, NBPF1, FRMPD4, HHAT, SFPQ, ATP5F1B, CFAP161, CCER2, PBRM1, ETV4, CMYA5, MATN2, COX8A, USP11, AVPR1A, LRRC8B, ZNF264,
MAST3, TRAPPC9, GDF5, GPM6B, RAB5C, OAT, BAMBI, MAST4, NUP93, ZNF850, RPUSD2, CRYBG3, DNAAF10, HEATR4, APTX, ZNF354B, TEX15, HCLS1, RAET1G, TIGD2, GATC, PYROXD2, ATMIN, MATN3, MARCHF4,
EXOC3, CLYBL, PDHX, FGF14, CCNJ, FAAP20, ZNF184, ATP13A2, EXOSC4, MAPK3, RNF103, VWA8, C2CD2, TCIM, NAA10, PTPN9, PIGY, AEBP1, KLHL12, TSPYL4, LMF1, LOC730098, TCERG1, SPATA9, SLC38A7,
PILRA, CCDC146, LRFN3, SERTAD2, ACD, TUBB6, EXOSC3, CENPVL3, ATXN7L3B, KTN1, BACE2, ZNF276, S100A4, DHRS1, CLCF1, YDJC, HSDL1, NDST3, SPRTN, DNASE2, TMEM14B, CAMKMT, ANKRD31, TRABD2A, SMIM19,
TADA1, ZBTB48, MCRIP2, ZNF217, FAM120A, ADCY7, PSMD10, AMFR, MASP1, PEDS1-UBE2V1, CDK15, FRYL, SLC6A12, DUSP16, ERF, IL1RAPL2, PLEKHA6, MAP4K3, AMER1, MEF2C, UBE2N, ECHDC3, KMT2C, MCTP2, XYLT1,
LMTK3, IQUB, RAB4B, TP53, GPBP1L1, LOXL2, CLHC1, AAMDC, RSPH9, PAQR4, ELP3, NRCAM, ZFP91, PRR4, LAMA2, IGF1, RASD1, RPL13A, ZNF79, NPRL3, LDB1, BRAT1, H2AC18, LPGAT1, HSPB2,
SELENON, SLITRK3, ALG10B, C5orf15, ZSCAN12, GTF3A, TBC1D22A, C19orf48P, POLR2H, C8orf34, ADAMTS7, RGS7, CNTROB, COL9A3, RAB2A, LATS2, XRCC1, RAB36, C11orf52, CHKA, SSBP1, MOCS2, TRIP6, DNM2, SMCO2,
FBXO6, EAPP, STYK1, STX6, ZNF135, SEC24D, TRIM39, PXDC1, GPRASP2, ZMPSTE24, DSTYK, TSPAN12, GPCPD1, DTD1, DDAH1, WNT10A, BBLN, CRACDL, GLRA3, KRT80, ADORA2B, SH3TC2, RGMB, RASGRP1, UBE2D4,
ZNF639, RPA3, E2F3, UNK, PGRMC1, NHLH1, NSMCE3, EPHB4, TJP2, PPM1A, VILL, ZNF444, SLC52A2, ZNF319, ALDH6A1, FEM1A, KIFBP, PPDPF, SMTN, ZNF621, LEPR, ODAPH, CTTN, NDUFA10, CIAO3,
TMEM121, KARS1, GLYATL1, PCBP4, MGAT1, USP21, ACTR1B, TM4SF1, FAM151B, GAMT, DPP8, ABTB3, MET, DARS1, RAB40B, RNF138, MRI1, TMEM160, CIAO2A, CRIPT, RINT1, ADAMTS3, TCF19, PTEN, BOC,
ADGRF4, KRIT1, METTL18, KANSL3, SNTG2, PIK3AP1, NKX2-3, ZNF425, EOMES, RND2, PSRC1, CDC34, UBL3, SALL2, ATP6V0E2, NTN1, FOLH1, NDUFS1, NCAM1, HPS1, DNAAF5, CZIB, ZNF573, HSPA8, IDNK,
PCDHGA11, ZFAND6, FCRL2, PHF8, NHLRC3, GCFC2, KDM1A, TMEM265, HSPA4, ZNF628, POLR2G, POLR2K, HK2, SEPTIN6, IFIT3, NDUFB7, CASKIN1, RPA2, KCNQ2, MYO9A, C3orf52, ARF4, CHM, ECI1, SLC4A7,
HS3ST5, TUSC2, NR2E1, TEAD1, LIPC, CTSA, SLC25A16, SHC1, GATAD2B, RCL1, LHFPL4, XK, PLEKHM3, JPH3, PLSCR4, TOMM6, RBM25, CCDC184, NOS3, DNALI1, BOD1L1, R3HDM1, PLRG1, METTL25, TEPSIN,
KDM5D, ELF4, GHRL, HCN1, NARF, SLC25A25, ERG28, ZDHHC7, RAB11FIP3, IFT81, LTBP1, SIGLECL1, S100A3, ACER3, G6PD, VEGFC, BAG4, MGAT5B, CCND3, CDCA2, PANK3, AGPAT5, IST1, SELENOO, LPP,
PHKA2, CACNG4, UQCRH, ADARB2, ADGRV1, VRTN, DDX11, ASB3, OSGIN2, GOLGA1, PCNX4, NOTUM, GLRX5, YLPM1, SYN1, CASTOR1, TCTA, INSYN1, KCTD19, CHST3, NDUFAF2, AIM2, IQSEC1, TATDN1, CEP15,
BTAF1, THAP8, CLASP2, SCUBE3, PSMB8, AKR1A1, PROK2, JMJD4, LRRC15, ANKRD18A, GRB14, ZNF704, C1orf216, CTBP2, TSR2, MAP1A, MORC4, RAB4A, CD22, TRBV14, AFF1, RNASEH2B, DRC2, NIT1, SPX,
NEIL3, NEK10, HSD17B3, GSAP, SNED1, MMP14, PLA2G4B, ARHGAP32, CDC25B, MORF4L1, STAT1, DSC3, ZNF282, CD164, ZNF35, SPAG5, C1orf122, NANS, TAS2R14, IL1R1, GRN, SKAP2, SYK, CENPI, KCNA4,
PRKAR1A, DIP2C, ROGDI, LRRTM2, TOLLIP, RPH3AL, FTO, RPL37, SENP5, ZNF322, HOXC13, ZNF3, USP25, ERMARD, ILDR1, ZNF580, EPN1, BTG2, L3MBTL1, ZNF574, FGD4, IQCE, WBP1, TSPAN9, EPB41L5,
DHX16, C2orf81, TPRKB, HSPA1B, ZNF552, ZBTB25, BBS9, BBC3, PEG10, NOL8, SPDYC, PIGX, CFDP1, CEP70, MLLT10, SCAMP5, RHPN1, PAK3, FCRLA, QSOX2, TRIB1, RRAGB, PARP10, ADAM17, TMCO4,
ZNF654, DPYSL5, GLOD4, NXPH1, DNA2, ROCK2, TRAF6, AGAP2, HOXD9, RANBP9, PPP1R16B, NMRK2, NLK, TRGV3, APOBR, BRD2, SOX13, WNT5A, RAD17, MYCBP2, FAM120C, PPM1E, PET117, TBC1D30, ELP1,
KCNQ3, POM121C, RPUSD1, TUBB4A, DUSP1, GPANK1, SMIM26, TNS3, ATP13A1, RBM12, DEFB135, PTHLH, TNFRSF11A, DYNLT2, UGT8, ABCG2, LARP1, OCIAD1, GTF2IRD1, RNGTT, C9, PIP4P1, HCAR1, SLC38A3, KCNK2,
PGBD1, KLHL26, SLC19A3, TIMM29, SLC4A4, PSMD2, PRKAR2A, RPGR, GNPDA2, BCL7C, TEX53, ELOVL1, DIMT1, NCBP2AS2, DCTN1, PRKRIP1, RASL11B, ITIH4, CTTNBP2, UGGT2, UTRN, SYT7, DOCK10, PALB2, MFSD2A,
ZNF592, SREK1, ARHGEF10, ELMO1, SCG2, IGLV1-44, SIX4, TAF13, PRR13, ADPRM, RBM33, RTP3, SCN2A, TMED7, MVP, SPC24, XRCC3, CPLANE1, FBXL15, ZNF75A, TMEM65, AIDA, FAM185A, SLC8B1, SLC29A1,
SPCS2, SLC39A13, MON1B, AFF3, GLMP, DENND5A, EFEMP1, ZCWPW1, TNXB, METTL5, FAM8A1, KCNC3, PPFIA1, RTEL1, PHYH, ETNPPL, ADAT1, HS1BP3, GNPTAB, RIC8B, CENPS, ATP6V1B2, CMTR1, APLP2, KMT5C,
LMTK1, PHLPP1, POLM, ATP6V1F, FGF9, IFNGR1, IQGAP2, DRD2, TWNK, HDX, LDLR, ABHD5, CLDN6, ATP2C2, POLR2B, GALNT13, SFXN2, FCHO2, MPC2, TYRP1, NEDD8, CCNB1IP1, MEGF10, AIPL1, GTSF1L,
FDXR, NLGN4X, FANK1, STAT3, ICAM1, ISL1, KIFC1, KDM4A, SYNJ2BP, DDX5, PIP4K2C, TK1, EVI5L, GFOD2, MAOA, CBFA2T3, PRKAG1, KLHDC3, MED20, MTCL1, BRF1, GNL1, LRPAP1, RGL3, WWP2,
ARL14EPL, TNRC18, SMCHD1, USH1G, FZR1, EPHA5, IL17RB, CRYM, EFNA1, TIFA, ZNF575, ZNF518B, AMIGO3, CHML, APOBEC3G, AFAP1L1, CCDC112, TTC3, RPUSD4, CADM4, IL6ST, BUD23, RAB21, SPRR1B, RMND1,
RPF2, AVEN, EEIG1, ELK3, KCNN4, CEACAM19, CDKL2, PRCD, LOC102724594, CENPF, AASS, TM4SF19, UHMK1, TYW1, ZUP1, HACD3, ZNF638, SLIRP, ANKRA2, SLC35H1, PLEKHS1, ELL2, DYNLT3, IFT54, HTATIP2,
SYTL2, ACP6, EHD2, KDM2B, COX17, CDK18, TNK2, HMGXB3, FASTKD4, QSER1, OCLN, CCDC47, FPGS, GINS3, CDC16, NUMBL, FGFBP3, AP1S2, STK24, AAMP, GARIN2, MYD88, APOBEC3D, KIRREL2, PCDH15,
LPCAT2, MGAT4A, GLB1L, FIG4, RCAN3, MTPAP, CRK, RPL7, FOXRED1, FABP12, SUMF2, KAZALD1, PTAR1, ASCC1, BCL2A1, VPS72, HPDL, EMSY, NAA38, RBM10, PLEKHF2, NTF4, UBB, ZNF554, ZFHX2,
HDHD2, TSPYL1, RBM18, PUS1, IGFBP6, MUCL1, SLC4A5, KLF13, RAB33B, VRK1, DDX3X, SLC7A6, RNF157, NRIP3, ETFBKMT, RPS2, ZNF777, GPR156, VSTM2B, RAB40C, WASF3, MZT2B, FLVCR2, GALNT3, SLC49A3,
ILF3, ZSWIM2, MYRF, DNAJC17, SUSD4, RETREG3, CREBRF, EFHC2, R3HDM4, SLC25A29, KCNAB2, RNF183, ST6GALNAC6, PSMD1, ANKRD34A, SGPP2, SPSB4, APBB2, CLPB, TSSC4, GALNT11, RPS25, FAM167A, RPS11, SKOR1,
CEP78, NME9, STK4, RPS29, SLC25A22, RFPL2, RAC3, RTN4, HOXD1, BNIP3, JUNB, PITRM1, TENT5A, RUVBL2, GFAP, ABCA7, REL, TMUB2, TENT5D, RTL5, MFAP4, ZNF165, ASCC3, SYNPO2L, NLRP1,
RNF213, ADAMTSL1, LMAN1L, ENOSF1, SRRM5, FTSJ1, PANX2, SLC44A4, ZNF316, ZNF251, EIF2S1, EDNRB, JRK, MYO18B, B4GALT5, P4HTM, GPLD1, FYTTD1, SPPL3, FSIP2, NSMAF, KLHL30, EVI5, MRPL19, RIPOR1,
DMAP1, ZNF624, DDB1, SERTAD3, SLC25A27, GIPR, VWDE, FAM161A, DBNDD2, CCNO, FAM111B, NDRG1, RPGRIP1L, INO80E, VGLL3, SRRM1, NT5C2, DBR1, EEF1AKMT1, E2F7, DNAJC14, HS3ST1, USP1, PDE4DIP, PPWD1,
OXA1L, CREB5, TMEM54, SLC25A17, OR4K2, ANKRD46, LONP2, BOP1, KIF7, SYPL2, PHB1, MORN4, FAT1, DIS3L2, NAF1, AXIN1, ILRUN, MARCHF2, CGGBP1, ACY1, TMSB15B, REXO5, HDIP1, CAMSAP2, INTS7,
GLIPR2, GATD3B, RTL8A, ZC3H6, SRRM3, SAP30, NMI, SPAG6, SYN3, MIA3, MC1R, NUDT8, SEMA4C, COX10, PFN3, BACH1, STK36, TFAP2A, SP7, S100A11, DDHD1, ATP4A, CDK17, ZBTB42, KLHL4,
LMAN2L, CDH11, NGF, NOL7, RPL5, VKORC1L1, TTI1, VANGL1, CA14, CEP44, SKI, BEND6, C1QL4, PTGR3, BMS1, ZNF839, LPXN, IFT70B, UBL7, PCBP2, CNTFR, OAZ3, SOCS2, CBY1, NALF2,
SLC25A30, FETUB, MRPL43, GYS1, SMYD4, NOC2L, CRPPA, EP400P1, CENPK, TUBB8, RSAD2, PACS1, GGA3, NLE1, POLDIP3, CCZ1, GFRA2, PSMC6, PDE11A, PYCR1, ARFIP1, LRRC61, OLFML3, ANKRD13D, CENPA,
SIPA1L1, WBP2, ZNF506, NBEAL2, MPDU1, NBAS, POSTN, CALM3, MED4, LRRIQ3, NICN1, PTBP1, LIMS1, DNAH2, RCC1, LACC1, LRRC20, TBL2, TRAM1L1, LRCH1, FBXO8, EGF, RPL9, VMP1, TXNDC12,
SRP54, UBE2J1, ANKZF1, TMEM69, SLC2A12, TP53INP2, TTC39A, VWA5B2, PPFIA2, PRDM8, GSN, MAD2L1BP, ARAP3, ZNF630, RAN, ARMCX2, EIF1B, FGFR1OP2, OCC1, SSPOP, RFC1, PTPN22, RMND5B, MYO15B, CROCC,
LIPG, APOL3, PLEKHB1, DNM1L, H2AC7, MTHFS, FBXO10, ZFP36L1, OPRL1, MYBPH, ZNF367, TNFRSF1A, TMED8, FBXL16, OPLAH, WNT9A, FHIP1B, ZC3HAV1, ISOC1, GADD45A, ACTR3, COLEC11, GJA1, DUSP19, SELENOK
